# PD224345

Organism: Homo sapiens
Source: Probes & Drugs

Targets (4):
- ADORA1 (adenosine A1 receptor): covalent; biochemical pActivity 8.39
- ADORA2A (adenosine A2a receptor): biochemical pActivity 7.44
- ADORA2B (adenosine A2b receptor): biochemical pActivity 7.02
- ADORA3 (adenosine A3 receptor): biochemical pActivity 8.08
